Organism: Homo sapiens
Source: Harmonizome dataset PFOCR Pathway Figure Associations 2024
Set type: pathway
Association: protein-pathway associations extracted from figures in published literature
Measurement: association by literature curation

Genes (8):
NAIP, IRF3, STAT2, CXCL2, CARD9, TLR5, IRF9, TLR4

Gene list: PMC10572524__F7
DEGs in NOD/Toll-like receptor signaling pathway (Pathway Figure Optical Character Recognition, )
Study: PMC10572524
Link: https://pfocr.wikipathways.org/figures/PMC10572524__F7.html
